Organism: Xenopus laevis
Source: Gene Ontology annotations
Aspect: molecular function
Evidence codes: IEA electronic annotation

Genes annotated directly (2):
- adprm.2.L: enables, IEA
- adprm.L: enables, IEA

GO term: CDP-glycerol diphosphatase activity
Catalysis of the reaction: CDP-glycerol + H2O = sn-glycerol 3-phosphate + CMP + 2 H+.
Identifier: GO:0047734
Synonyms: CDP-glycerol pyrophosphatase activity
Parent terms: is a pyrophosphatase activity
